lung cancer
Drosophila melanogaster, Alliance of Genome Resources disease annotations

A respiratory system cancer that is located in the lung.

Identifier: DOID:1324
Synonyms: cancer of lung; cancer of the lung; lung cancers; MAP3K8-RELATED CONDITION; PPP2R1B-RELATED CONDITION; pulmonary cancer
Parent terms: is a respiratory system cancer; is a Lung Neoplasms
Child terms with annotated genes: bronchus cancer (304); lung carcinoma (318); pulmonary blastoma (2); adenosquamous lung carcinoma (1); pulmonary neuroendocrine tumor (2)
Evidence codes: IEA electronic annotation

Associated genes (148):
- Acer (Angiotensin-converting enzyme-related): implicated via orthology, IEA based on ACE (Hsa)
- Acsl (Acyl-CoA synthetase long-chain): marker via orthology, IEA based on ACSL3 (Hsa)
- Ance (Angiotensin converting enzyme): implicated via orthology, IEA based on ACE (Hsa)
- Ance-2 (Ance-2): implicated via orthology, IEA based on ACE (Hsa)
- Ance-3 (Ance-3): implicated via orthology, IEA based on ACE (Hsa)
- Ance-4 (Ance-4): implicated via orthology, IEA based on ACE (Hsa)
- Ance-5 (Ance-5): implicated via orthology, IEA based on ACE (Hsa)
- arm (armadillo): marker via orthology, IEA based on CTNNB1 (Hsa)
- Axn (Axin): implicated via orthology, IEA based on AXIN2 (Hsa); IEA based on AXIN1 (Hsa) | marker via orthology, IEA based on AXIN1 (Hsa)
- B52 (B52): marker via orthology, IEA based on SRSF6 (Hsa)
- Bap170 (Brahma associated protein 170kD): implicated via orthology, IEA based on ARID2 (Hsa)
- Blimp-1 (Blimp-1): marker via orthology, IEA based on PRDM1 (Hsa)
- btl (breathless): implicated via orthology, IEA based on FGFR2 (Hsa)
- cact (cactus): implicated via orthology, IEA based on NFKBIA (Hsa)
- CAH16 (Carbonic anhydrase 16): implicated via orthology, IEA based on CA12 (Hsa) | marker via orthology, IEA based on CA12 (Hsa)
- CAH4 (Carbonic anhydrase 4): marker via orthology, IEA based on CA12 (Hsa) | implicated via orthology, IEA based on CA12 (Hsa)
- CAH5 (Carbonic anhydrase 5): marker via orthology, IEA based on CA12 (Hsa) | implicated via orthology, IEA based on CA12 (Hsa)
- CAH6 (Carbonic anhydrase 6): implicated via orthology, IEA based on CA12 (Hsa) | marker via orthology, IEA based on CA12 (Hsa)
- CAH7 (Carbonic anhydrase 7): implicated via orthology, IEA based on CA12 (Hsa) | marker via orthology, IEA based on CA12 (Hsa)
- CAH9 (Carbonic anhydrase 9): implicated via orthology, IEA based on CA12 (Hsa) | marker via orthology, IEA based on CA12 (Hsa)
- Calr (Calreticulin): marker via orthology, IEA based on CALR (Hsa)
- Cbl (Cbl proto-oncogene): implicated via orthology, IEA based on CBLB (Hsa)
- cd (cardinal): implicated via orthology, IEA based on MPO (Hsa)
- CG10211 (uncharacterized protein): implicated via orthology, IEA based on MPO (Hsa)
- CG30016 (uncharacterized protein): marker via orthology, IEA based on TTR (Hsa)
- CG31381 (uncharacterized protein): implicated via orthology, IEA based on MOD5 (Sce)
- CG34367 (uncharacterized protein): implicated via orthology, IEA based on SHOX2 (Hsa)
- CG4332 (uncharacterized protein): implicated via orthology, IEA based on CLPTM1L (Hsa)
- CG4887 (uncharacterized protein): implicated via orthology, IEA based on RBM10 (Hsa)
- CG4896 (uncharacterized protein): implicated via orthology, IEA based on RBM10 (Hsa)
- chico (chico): implicated via orthology, IEA based on IRS4 (Hsa)
- Cks30A (Cyclin-dependent kinase subunit 30A): implicated via orthology, IEA based on CKS1 (Sce)
- Cks85A (Cyclin-dependent kinase subunit 85A): implicated via orthology, IEA based on CKS1 (Sce)
- Cortactin (cortactin): implicated via orthology, IEA based on CTTN (Hsa)
- csw (corkscrew): implicated via orthology, IEA based on PTPN11 (Hsa)
- CycG (Cyclin G): marker via orthology, IEA based on CCNG1 (Hsa)
- Cyp12a4 (Cytochrome P450 12a4): implicated via orthology, IEA based on CYP24A1 (Hsa) | marker via orthology, IEA based on CYP24A1 (Hsa)
- Cyp12a5 (Cytochrome P450 12a5): marker via orthology, IEA based on CYP24A1 (Hsa) | implicated via orthology, IEA based on CYP24A1 (Hsa)
- Cyp12b2 (Cytochrome P450 12b2): implicated via orthology, IEA based on CYP24A1 (Hsa) | marker via orthology, IEA based on CYP24A1 (Hsa)
- Cyp12c1 (Cytochrome P450 12c1): marker via orthology, IEA based on CYP24A1 (Hsa) | implicated via orthology, IEA based on CYP24A1 (Hsa)
- Cyp12d1-d (Cytochrome P450 12d1 distal): implicated via orthology, IEA based on CYP24A1 (Hsa) | marker via orthology, IEA based on CYP24A1 (Hsa)
- Cyp12d1-p (Cytochrome P450 12d1 proximal): marker via orthology, IEA based on CYP24A1 (Hsa) | implicated via orthology, IEA based on CYP24A1 (Hsa)
- Cyp12e1 (Cytochrome P450 12e1): marker via orthology, IEA based on CYP24A1 (Hsa) | implicated via orthology, IEA based on CYP24A1 (Hsa)
- Cyp18a1 (Cytochrome P450 18a1): implicated via orthology, IEA based on CYP2A6 (Hsa)
- Cyp301a1 (Cytochrome P450 301a1): marker via orthology, IEA based on CYP24A1 (Hsa) | implicated via orthology, IEA based on CYP24A1 (Hsa)
- Cyp303a1 (Cytochrome P450 303a1): implicated via orthology, IEA based on CYP2A6 (Hsa)
- Cyp49a1 (Cytochrome P450 49a1): marker via orthology, IEA based on CYP24A1 (Hsa) | implicated via orthology, IEA based on CYP24A1 (Hsa)
- cysu (Curly Su): implicated via orthology, IEA based on MPO (Hsa)
- dap (dacapo): marker via orthology, IEA based on Cdkn1b (Rno)
- Ddr (Discoidin domain receptor): implicated via orthology, IEA based on DDR2 (Hsa)
- dsh (dishevelled): implicated via orthology, IEA based on DVL3 (Hsa)
- E(z) (Enhancer of zeste): implicated via orthology, IEA based on EZH2 (Hsa)
- eco (Establishment of cohesion): marker via orthology, IEA based on ESCO2 (Hsa)
- Egfr (Epidermal growth factor receptor): implicated via orthology, IEA based on EGFR (Hsa), ERBB2 (Hsa); IEA based on EGFR (Hsa)
- egg (eggless): implicated via orthology, IEA based on SETDB1 (Hsa)
- FASN1 (Fatty acid synthase 1): marker via orthology, IEA based on FASN (Hsa)
- FASN2 (Fatty acid synthase 2): marker via orthology, IEA based on FASN (Hsa)
- FASN3 (Fatty acid synthase 3): marker via orthology, IEA based on FASN (Hsa)
- fkh (fork head): implicated via orthology, IEA based on FOXA1 (Hsa)
- FucTA (alpha1,3-fucosyltransferase A): marker via orthology, IEA based on FUT7 (Hsa)
- FucTC (alpha1,3-fucosyltransferase C): marker via orthology, IEA based on FUT7 (Hsa)
- GATAd (GATAd): marker via orthology, IEA based on GATA1 (Hsa)
- glob1 (globin 1): marker via orthology, IEA based on HBB (Hsa)
- Gpxl (Glutathione peroxidase-like): implicated via orthology, IEA based on GPX1 (Hsa) | marker via orthology, IEA based on GPX3 (Hsa)
- GstT1 (Glutathione S transferase T1): implicated via orthology, IEA based on GSTT1 (Hsa)
- GstT2 (Glutathione S transferase T2): implicated via orthology, IEA based on GSTT1 (Hsa)
- GstT3 (Glutathione S transferase T3): implicated via orthology, IEA based on GSTT1 (Hsa)
- GstT4 (Glutathione S transferase T4): implicated via orthology, IEA based on GSTT1 (Hsa)
- hbn (homeobrain): implicated via orthology, IEA based on ALX4 (Hsa)
- Hs3st-B (Heparan sulfate 3-O sulfotransferase-B): implicated via orthology, IEA based on HS3ST2 (Hsa)
- htl (heartless): implicated via orthology, IEA based on FGFR2 (Hsa)
- if (inflated): implicated via orthology, IEA based on ITGAV (Hsa)
- inaE (inactivation no afterpotential E): implicated via orthology, IEA based on DAGLA (Hsa)
- InR (Insulin-like receptor): implicated via orthology, IEA based on IGF1R (Hsa)
- Irp-1A (Iron regulatory protein 1A): implicated via orthology, IEA based on IREB2 (Hsa)
- Irp-1B (Iron regulatory protein 1B): implicated via orthology, IEA based on IREB2 (Hsa)
- kay (kayak): implicated via orthology, IEA based on FOSL2 (Hsa)
- Kdm4A (Lysine demethylase 4A): marker via orthology, IEA based on KDM4A (Hsa), KDM4B (Hsa)
- Kdm4B (Lysine demethylase 4B): marker via orthology, IEA based on KDM4A (Hsa), KDM4B (Hsa)
- LRP1 (LDL receptor protein 1): implicated via orthology, IEA based on LRP1B (Hsa)
- Mef2 (Myocyte enhancer factor 2): marker via orthology, IEA based on MEF2D (Hsa)
- mei-41 (meiotic 41): implicated via orthology, IEA based on ATR (Hsa)
- Meltrin (meltrin): implicated via orthology, IEA based on ADAM28 (Hsa)
- Mer (Merlin): implicated via orthology, IEA based on NF2 (Hsa)
- Mgtor (Megator): implicated via orthology, IEA based on MLP1 (Sce), MLP2 (Sce)
- Mi-2 (Mi-2): implicated via orthology, IEA based on CHD4 (Hsa)
- Mkk4 (MAP kinase kinase 4): implicated via orthology, IEA based on MAP2K4 (Hsa)
- Mlh1 (Mlh1): implicated via orthology, IEA based on MLH1 (Hsa)
- mus201 (mutagen-sensitive 201): marker via orthology, IEA based on ERCC5 (Hsa)
- Myc (Myc): marker via orthology, IEA based on MYC (Hsa)
- Myd88 (Myd88): implicated via orthology, IEA based on MYD88 (Hsa)
- nAChRalpha1 (nicotinic Acetylcholine Receptor alpha1): implicated via orthology, IEA based on CHRNA5 (Hsa)
- nAChRalpha3 (nicotinic Acetylcholine Receptor alpha3): implicated via orthology, IEA based on CHRNA3 (Hsa), CHRNA5 (Hsa), CHRNB4 (Hsa); IEA based on CHRNA3 (Hsa); IEA based on CHRNA3 (Hsa), CHRNA5 (Hsa)
- nAChRalpha4 (nicotinic Acetylcholine Receptor alpha4): implicated via orthology, IEA based on CHRNA5 (Hsa)
- nAChRalpha5 (nicotinic Acetylcholine Receptor alpha5): implicated via orthology, IEA based on CHRNA7 (Hsa)
- nAChRalpha6 (nicotinic Acetylcholine Receptor alpha6): implicated via orthology, IEA based on CHRNA7 (Hsa)
- nAChRalpha7 (nicotinic Acetylcholine Receptor alpha7): implicated via orthology, IEA based on CHRNA7 (Hsa)
- nAChRbeta1 (nicotinic Acetylcholine Receptor beta1): implicated via orthology, IEA based on CHRNA5 (Hsa); IEA based on CHRNA5 (Hsa), CHRNB4 (Hsa)
- nAChRbeta2 (nicotinic Acetylcholine Receptor beta2): implicated via orthology, IEA based on CHRNA5 (Hsa)
- Ncoa6 (Nuclear receptor coactivator 6): implicated via orthology, IEA based on NCOA6 (Hsa)
- Nos (Nitric oxide synthase): implicated via orthology, IEA based on NOS2 (Hsa)
- Oatp33Ea (Organic anion transporting polypeptide 33Ea): marker via orthology, IEA based on SLCO1B3 (Hsa)
- Oatp58Da (Organic anion transporting polypeptide 58Da): marker via orthology, IEA based on SLCO1B3 (Hsa)
- Oatp58Db (Organic anion transporting polypeptide 58Db): marker via orthology, IEA based on SLCO1B3 (Hsa)
- Oatp58Dc (Organic anion transporting polypeptide 58Dc): marker via orthology, IEA based on SLCO1B3 (Hsa)
- p53 (p53): implicated via orthology, IEA based on TP63 (Hsa), TP73 (Hsa); IEA based on TP73 (Hsa)
- Pa1 (PTIP associated 1): implicated via orthology, IEA based on PAGR1 (Hsa)
- park (parkin): implicated via orthology, IEA based on PRKN (Hsa)
- PolE1 (DNA polymerase epsilon subunit 1): implicated via orthology, IEA based on POLE (Hsa); IEA based on POL2 (Sce)
- Pp2A-29B (Protein phosphatase 2A at 29B): implicated via orthology, IEA based on PPP2R1B (Hsa)
- Pph13 (PvuII-PstI homology 13): implicated via orthology, IEA based on ALX4 (Hsa)
- Pvr (PDGF- and VEGF-receptor related): implicated via orthology, IEA based on CSF1R (Hsa) | marker via orthology, IEA based on CSF1R (Hsa)
- Pxt (Peroxinectin-like): implicated via orthology, IEA based on MPO (Hsa)
- Rac1 (Rac1): implicated via orthology, IEA based on RAC1 (Hsa)
- Rac2 (Rac2): implicated via orthology, IEA based on RAC1 (Hsa)
- Raf (Raf oncogene): implicated via orthology, IEA based on BRAF (Hsa)
- Ras85D (Ras oncogene at 85D): implicated via orthology, IEA based on KRAS (Hsa), Kras (Mmu) | marker via orthology, IEA based on KRAS (Hsa)
- raskol (raskol): implicated via orthology, IEA based on DAB2IP (Hsa)
- Rat1 (Rat1 5'-3' exoribonuclease): implicated via orthology, IEA based on XRN2 (Hsa)
- Rel (Relish): marker via orthology, IEA based on NFKB1 (Hsa)
- rictor (rapamycin-insensitive companion of Tor): implicated via orthology, IEA based on RICTOR (Hsa)
- RNaseX25 (Ribonuclease X25): implicated via orthology, IEA based on RNASET2 (Hsa)
- robo1 (roundabout 1): implicated via orthology, IEA based on Robo1 (Mmu)
- robo2 (roundabout 2): implicated via orthology, IEA based on Robo1 (Mmu)
- robo3 (roundabout 3): implicated via orthology, IEA based on Robo1 (Mmu)
- Rtel1 (Regulator of telomere elongation helicase 1): implicated via orthology, IEA based on RTEL1 (Hsa)
- Sam-S (S-adenosylmethionine Synthetase): implicated via orthology, IEA based on MAT2A (Hsa)
- Sap-r (Saposin-related): marker via orthology, IEA based on SFTPB (Hsa)
- siz (schizo): implicated via orthology, IEA based on IQSEC1 (Hsa)
- sm (smooth): implicated via orthology, IEA based on HNRNPL (Hsa)
- smal (smoke alarm): implicated via orthology, IEA based on DDR2 (Hsa)
- Sod2 (Superoxide dismutase 2 (Mn)): implicated via orthology, IEA based on SOD2 (Hsa)
- Sox100B (Sox100B): implicated via orthology, IEA based on SOX9 (Hsa) | marker via orthology, IEA based on SOX9 (Hsa)
- spel1 (spellchecker1): implicated via orthology, IEA based on MSH2 (Hsa)
- spo (spook): implicated via orthology, IEA based on CYP1A1 (Hsa)
- spok (spookier): implicated via orthology, IEA based on CYP1A1 (Hsa)
- Spx (Spliceosomal protein on the X): implicated via orthology, IEA based on SF3B4 (Hsa)
- Src42A (Src oncogene at 42A): implicated via orthology, IEA based on SRC (Hsa)
- srp (serpent): marker via orthology, IEA based on GATA1 (Hsa)
- St1 (Sulfotransferase 1): implicated via orthology, IEA based on SULT1A1 (Hsa)
- St3 (Sulfotransferase 3): implicated via orthology, IEA based on SULT1A1 (Hsa)
- Stim (Stromal interaction molecule): implicated via orthology, IEA based on STIM1 (Hsa)
- Tes (Testin): implicated via orthology, IEA based on TES (Hsa)
- trp (transient receptor potential): implicated via orthology, IEA based on TRPC4 (Hsa)
- Trpgamma (Transient receptor potential cation channel gamma): implicated via orthology, IEA based on TRPC4 (Hsa)
- trpl (transient receptor potential-like): implicated via orthology, IEA based on TRPC4 (Hsa)
- Xpc (Xeroderma pigmentosum, complementation group C): implicated via orthology, IEA based on Xpc (Mmu); IEA based on XPC (Hsa)
- XRCC1 (XRCC1): implicated via orthology, IEA based on XRCC1 (Hsa)

Further genes annotated to more specific terms (234):
Daxx RhoGAP92B E(spl)m3-HLH usp Cph Idgf1 Lpt Mdr65 Ugt35C1 Hrb98DE HP1b Fum2 Ercc1 CG33178 Mdr50 Fak Decay CG45002 Spn85F eg Spn28F HDAC3 barr Crk CG7011
Muc12Ea FoxP Bsg CG7546 tai Smox emb Spn88Eb Sytbeta betaTub56D CG15356 Dcr-1 Idgf6 TrpA1 CycD Idgf2 Ugt49B2 mr SamDC CG8349 AMPdeam ome SC35 Eaat1 CG46385
Kdm2 Cdk4 CG43366 Stat92E WDR79 Fum4 hzg Cyt-c-d CG17684 Cht10 eEF2 MRP SmB Diap2 Sdc Fas3 Lerp Top2 SdhA JhI-21 Spn28Dc CG14073 FucT6 Pkc53E SdhCL
Spn27A Idgf3 nec CG8032 CD98hc SmE sl Gp93 CG34355 inaC Thor Nrg mnd vtd Psi Kdm5 Brd7-9 Spn31A polybromo Dif Jheh2 Spn38F Spn28B Muc11A Pi3K21B
Pc Hr96 E5 Fum3 Spn55B Xpd Spn43Aa msn run Plod Ugt302K1 pho NSD Traf4 Cht7 hop ptc Manf XNP brm rdx Khc ems Jheh1 Ptp4E
tefu FER sima Abl SdhC Mkp3 Max by JMJD6 Drice SdhAL osa SF2 Btk Tet RnrS ct hay Spn88Ea Dcp-1 G9a hyx Cyt-c-p CG10226 dl
Cht9 Set2 Hsc70-1 Ndc80 Spn28Db RunxA Akt Fum1 Skp2 Sox14 Spn53F CG30054 Idgf5 CG1620 lectin-24A pdm3 trr betaTub97EF RnrL Gcn5 Mdr49 Pdk1 ItgaPS4 RunxB kug
scb hyd Nf1 HtrA2 CG17760 knk Idgf4 Tsf2 alphaTub84D Jheh3 Spn47C Dark CG6083 Ptp10D Mgstl hep Hr3 CG7497 Arpc5 wmd Idh Kdm3 Ranbp21 LanA Sirt1
AMPKalpha Utx Spn28Da LanB2 sr zfh2 slp1 CG33177 Antp Dsor1 Diap1 alphaTub84B CG7560 babo Spn42Dd CG8360 betaTub85D FBXO11 CG8353 Galphaq Pten pix alphaTub85E Jra CycE
mys CG31704 mTor lz Timp Hrb87F CG7378 E2f1 betaTub60D
